phosphoenolpyruvate-protein phosphotransferase activity
Pseudomonas aeruginosa PAO1, Gene Ontology annotations

Catalysis of the reaction: phosphoenolpyruvate + protein L-histidine = pyruvate + protein N(pi)-phospho-L-histidine.

Identifier: GO:0008965
Parent terms: is a phosphotransferase activity, nitrogenous group as acceptor
Aspect: molecular function
Evidence codes: IBA biological aspect of ancestor; IEA electronic annotation

Genes annotated directly (3):
- ptsP (phosphoenolpyruvate-protein phosphotransferase PtsP): enables, IEA; IBA
- fruI (PTS system fructose-specific transporter subunit FruI): enables, IEA; IBA
- PA3760 (N-acetyl-D-glucosamine phosphotransferase system transporter): enables, IEA; IBA
